GO term: apoptotic nuclear changes
Species: Sus scrofa
Database: Gene Ontology annotations
Description: Alterations undergone by nuclei at the molecular and morphological level as part of the execution phase of apoptosis.
Identifier: GO:0030262
Parent terms: is a cellular component disassembly involved in execution phase of apoptosis
Child terms with annotated genes: apoptotic DNA fragmentation (11); apoptotic chromosome condensation (3)
Aspect: biological process
Evidence codes: IEA electronic annotation

Genes annotated directly (3):
- POU2F2 (POU class 2 homeobox 2): involved in, IEA
- ACVR1C (activin A receptor type 1C): involved in, IEA
- BLCAP (BLCAP apoptosis inducing factor): involved in, IEA

Further genes annotated to more specific terms (13):
DNASE2B, TOP2A, DFFA, ENDOG, DICER1, FOXL2, DFFB, DNASE1L3, VPS54, ERN2, EXOG, NME1, DNASE2
